TG(16:0/20:2n6/20:5(5Z,8Z,11Z,14Z,17Z))
Homo sapiens, Harmonizome dataset HMDB Metabolites of Enzymes

Link: http://www.hmdb.ca/metabolites/HMDB44329
Set type: metabolite
Association: protein-metabolite associations by manual literature curation
Measurement: association by literature curation

Genes (34):
APOA1, APOA4, APOA5, APOB, APOC3, APOE, CD36, CEL, CES1, CETP, CPT1A, CPT1B, CPT2, DGAT1, DGAT2, LIPA, LIPC, LIPE, LIPF, LIPG, LPL, MGLL, MOGAT1, MOGAT2, MOGAT3,
MTTP, P4HB, PLB1, PNLIP, PNLIPRP1, PNLIPRP2, PNPLA3, PNPLA4, SLC27A1
